Norovirus Hu/GII.4/20199/2009/VNM NTPase (gene: POL)
Homo sapiens, Enrichr library Virus-Host PPI P-HIPSTer 2020

Set type: human proteins that interact, or are predicted to interact, with a virus or viral protein
Resource: http://phipster.org/

Genes (14):
STAT1, TK1, PKM, VCP, YWHAQ, YWHAE, YWHAZ, CFTR, YWHAG, GRB2, SRC, YWHAH, BRCA1, YWHAB
